TRAPPC12 (Homo sapiens): relations recorded in curated interaction databases

TRAPPC12 interacts with AMY1A (IntAct/BioGRID) [PMID 26186194, 28514442, 33961781]; AMY1B (IntAct/BioGRID) [PMID 26186194, 28514442, 33961781]; AMY1C (IntAct/BioGRID) [PMID 26186194, 28514442, 33961781]; ATG9A (BioGRID) [PMID 34369648]; BET1L (BioGRID) [PMID 33961781]; BMAL1 (IntAct/BioGRID) [PMID 32296183]; CAD (DIP) [PMID 11805826]; CEP55 (IntAct/BioGRID) [PMID 26186194, 28514442, 33961781]; CMBL (BioGRID) [PMID 33961781]; DGCR2 (BioGRID) [PMID 33961781]; EBAG9 (BioGRID) [PMID 34079125]; EDRF1 (IntAct/BioGRID) [PMID 26186194, 28514442, 33961781]; FASN (DIP) [PMID 11805826]; FBXO7 (BioGRID) [PMID 27503909]; GAB2 (BioGRID) [PMID 33961781]; HNRNPA2B1 (BioGRID) [PMID 32296183]; IFITM3 (BioGRID) [PMID 34709727]; LAMP1 (IntAct/BioGRID) [PMID 29568061]; LIN7B (IntAct/BioGRID) [PMID 32296183]; MTDH (BioGRID) [PMID 22199357]; NR3C1 (BioGRID) [PMID 31182584]; NTRK1 (BioGRID) [PMID 25921289]; OTUB2 (BioGRID) [PMID 33961781]; PRDX2 (BioGRID) [PMID 33961781]; PRKN (BioGRID) [PMID 35256949].
TRAPPC12 interacts with PRNP (BioGRID) [PMID 36543142]; RAB43 (BioGRID) [PMID 33961781]; RAB7A (BioGRID) [PMID 34432599]; RSKR (IntAct/BioGRID) [PMID 32296183]; SIRT2 (BioGRID) [PMID 26186194]; TBC1D14 (IntAct/BioGRID) [PMID 28514442, 33961781]; TECPR1 (IntAct/BioGRID) [PMID 20562859]; TFCP2 (BioGRID) [PMID 25416956]; TGOLN2 (IntAct/BioGRID) [PMID 29568061]; TOP3B (BioGRID) [PMID 35748872]; TRAPPC1 (IntAct/DIP/BioGRID) [PMID 11805826, 21525244, 26186194, 28514442, 33961781, 35271311]; TRAPPC10 (DIP/BioGRID) [PMID 11805826, 21525244]; TRAPPC11 (IntAct/DIP/BioGRID) [PMID 11805826, 21525244, 26186194, 28514442, 33961781, 35271311]; TRAPPC13 (IntAct/DIP/BioGRID) [PMID 11805826, 26186194, 28514442, 33961781]; TRAPPC2 (IntAct/DIP/BioGRID) [PMID 11805826, 21525244, 26186194, 28514442, 33961781, 35271311]; TRAPPC2B (IntAct/DIP/BioGRID) [PMID 11805826, 21525244, 26186194, 28514442, 33961781, 35271311]; TRAPPC2L (IntAct/BioGRID) [PMID 21525244, 26186194, 28514442, 33961781]; TRAPPC3 (IntAct/DIP/BioGRID) [PMID 11805826, 26186194, 28514442, 33961781]; TRAPPC3L (BioGRID) [PMID 21525244]; TRAPPC4 (IntAct/DIP/BioGRID) [PMID 11805826, 21525244, 26186194, 28514442, 33961781]; TRAPPC5 (IntAct/BioGRID) [PMID 26186194, 28514442, 33961781]; TRAPPC6A (IntAct/DIP/BioGRID) [PMID 11805826, 21525244, 26186194, 28514442, 33961781]; TRAPPC6B (IntAct/BioGRID) [PMID 21525244, 26186194, 28514442, 33961781]; TRAPPC8 (IntAct/DIP/BioGRID) [PMID 11805826, 21525244, 26186194, 28514442, 33961781]; TRAPPC9 (BioGRID) [PMID 21525244].
TRAPPC12 is in a complex with TRAPPC1 (IntAct/CORUM) [PMID 14681455, 21525244, 24917561, 27066478]; TRAPPC10 (CORUM) [PMID 21525244]; TRAPPC11 (IntAct/CORUM) [PMID 14681455, 21525244, 24917561, 27066478]; TRAPPC2 (IntAct/CORUM) [PMID 14681455, 21525244, 24917561, 27066478]; TRAPPC2B (IntAct) [PMID 14681455, 24917561, 27066478]; TRAPPC2L (IntAct/CORUM) [PMID 14681455, 21525244, 24917561, 27066478]; TRAPPC3 (IntAct/CORUM) [PMID 14681455, 21525244, 24917561, 27066478]; TRAPPC3L (CORUM) [PMID 21525244]; TRAPPC4 (IntAct/CORUM) [PMID 14681455, 21525244, 24917561, 27066478]; TRAPPC5 (IntAct/CORUM) [PMID 14681455, 21525244, 24917561, 27066478]; TRAPPC6A (IntAct/CORUM) [PMID 14681455, 21525244, 24917561, 27066478]; TRAPPC6B (CORUM) [PMID 21525244]; TRAPPC8 (IntAct/CORUM) [PMID 14681455, 21525244, 24917561, 27066478]; TRAPPC9 (CORUM) [PMID 21525244].